Organism: Homo sapiens
Source: miEAA, miRTarBase mature

microRNAs (53):
- hsa-miR-1287-5p
- hsa-miR-576-3p
- hsa-miR-106b-3p
- hsa-miR-143-5p
- hsa-miR-1226-5p
- hsa-miR-6735-5p
- hsa-miR-6722-3p
- hsa-miR-7153-5p
- hsa-miR-7160-5p
- hsa-miR-3135b
- hsa-miR-19b-3p
- hsa-miR-4446-3p
- hsa-miR-6831-5p
- hsa-miR-4652-5p
- hsa-miR-146b-5p
- hsa-miR-23b-3p
- hsa-miR-3927-3p
- hsa-miR-4451
- hsa-miR-613
- hsa-miR-4429
- hsa-miR-6810-5p
- hsa-miR-3144-5p
- hsa-miR-3616-3p
- hsa-miR-320c
- hsa-miR-1-3p
- hsa-miR-26b-5p
- hsa-miR-4741
- hsa-miR-320b
- hsa-miR-7843-5p
- hsa-miR-26a-5p
- hsa-miR-146a-5p
- hsa-miR-206
- hsa-miR-320d
- hsa-miR-4675
- hsa-miR-6867-5p
- hsa-miR-3944-5p
- hsa-miR-92b-5p
- hsa-miR-8077
- hsa-miR-4721
- hsa-miR-19a-3p
- hsa-miR-4656
- hsa-miR-4663
- hsa-miR-4520-5p
- hsa-miR-6721-5p
- hsa-miR-4632-5p
- hsa-miR-320a-3p
- hsa-miR-589-5p
- hsa-miR-3191-3p
- hsa-miR-4436b-3p
- hsa-miR-6879-5p
- hsa-miR-7854-3p
- hsa-miR-6128
- hsa-miR-1909-3p

microRNA set: BCL7B
